Phenotype: late larval lethal
Species: Caenorhabditis elegans
Database: WormBase phenotype annotations
Description: Animals die during late larval development. In C. elegans, this occurs during the L3- L4 larval stages of the life cycle.
Identifier: WBPhenotype:0000058
Parent terms: is a larval lethal
Child terms with annotated genes: L3 lethal (3); L4 lethal (7)

Genes whose perturbation gives this phenotype (127):
- 21ur-14649 (ncRNA): (allele) WB:WBVar00250475
- aptf-2 (Transcription factor aptf-2): (RNAi) WBPaper00025054
- bli-4 (Endoprotease bli-4): (allele) WBPaper00003985; (allele) WB:WBVar00241708
- col-125 (Nematode cuticle collagen N-terminal domain-containing protein): (RNAi) WBPaper00025054
- cyd-1 (G1/S-specific cyclin-D): (RNAi) WBPaper00025054
- dpy-23 (AP-2 complex subunit mu): (RNAi) WBPaper00025054
- exos-4.2 (Exoribonuclease phosphorolytic domain-containing protein): (RNAi) WBPaper00025054
- F53E2.2 (Actin-depolymerizing factor 1): (allele) WBPaper00005824
- gck-4 (Protein kinase domain-containing protein): (RNAi) WBPaper00025054
- gex-2 (Cytoplasmic FMR1-interacting protein homolog): (RNAi) WBPaper00025054
- hcp-6 (Condensin-2 complex subunit hcp-6): (allele) WBPaper00003985
- ints-1 (Integrator complex subunit 1 RPB2-binding domain-containing protein): (allele) WBPaper00003985
- K07F5.14 (NUC153 domain-containing protein): (RNAi) WBPaper00025054
- knl-2 (Kinetochore null protein 2): (allele) WB:WBVar00146411
- leo-1 (RNA polymerase-associated protein LEO1): (RNAi) WBPaper00025054
- let-1: (allele) WB:WBVar01473735
- let-111: (allele) WBPaper00003985
- let-116: (allele) WBPaper00003985
- let-122: (allele) WBPaper00003985
- let-123: (allele) WBPaper00003985
- let-126: (allele) WBPaper00003985
- let-136: (allele) WBPaper00003985
- let-138: (allele) WBPaper00003985
- let-151: (allele) WBPaper00003985
- let-155: (allele) WBPaper00003985
- let-156: (allele) WBPaper00003985
- let-161: (allele) WBPaper00003985
- let-309: (allele) WBPaper00001040; (allele) WBPaper00001522
- let-311: (allele) WBPaper00001040
- let-312: (allele) WBPaper00001040
- let-319: (allele) WBPaper00001303
- let-335: (allele) WBPaper00001474
- let-345: (allele) WBPaper00001474
- let-346: (allele) WBPaper00001474
- let-347: (allele) WBPaper00001474
- let-349: (allele) WBPaper00001474
- let-352: (allele) WBPaper00003985
- let-360: (allele) WBPaper00003985
- let-363 (Target of rapamycin homolog): (allele) WBPaper00003985
- let-387: (allele) WBPaper00003985
- let-390: (allele) WBPaper00003985
- let-391 (C2H2-type domain-containing protein): (allele) WBPaper00003985
- let-399: (allele) WBPaper00003985
- let-403: (allele) WBPaper00001474
- let-408: (allele) WBPaper00001474
- let-411: (allele) WBPaper00001474
- let-415: (allele) WBPaper00001474
- let-416: (allele) WBPaper00001474
- let-421: (allele) WBPaper00001474
- let-428: (allele) WBPaper00001474
- let-448: (allele) WBPaper00001268
- let-502 (Rho-associated protein kinase let-502): (allele) WBPaper00003985; (allele) WB:WBVar01429504
- let-504 (NF-kappa-B-activating protein C-terminal domain-containing protein): (allele) WBPaper00003985; (allele) WB:WBVar00146713
- let-505: (allele) WB:WBVar00146576
- let-506: (allele) WBPaper00003985
- let-508: (allele) WBPaper00003985
- let-515: (allele) WB:WBVar00604178
- let-52: (allele) WBPaper00000499
- let-520: (allele) WBPaper00003985
- let-521: (allele) WBPaper00003985
- let-528: (allele) WBPaper00003985
- let-53: (allele) WBPaper00000592
- let-536: (allele) WB:WBVar00146710
- let-540: (allele) WB:WBVar00146711
- let-543: (allele) WBPaper00003985
- let-549: (allele) WBPaper00003985
- let-56: (allele) WBPaper00000592; (allele) WB:WBVar00241744
- let-587: (allele) WBPaper00003985
- let-592: (allele) WBPaper00003985
- let-60 (Ras protein let-60): (allele) WBPaper00001040
- let-600: (allele) WBPaper00003985
- let-61: (allele) WBPaper00000592
- let-626: (allele) WBPaper00003985
- let-63: (allele) WB:WBVar00241857
- let-635: (allele) WBPaper00003985
- let-637: (allele) WBPaper00003985
- let-64: (allele) WB:WBVar00241868
- let-643: (allele) WBPaper00003985
- let-644: (allele) WBPaper00003985
- let-649: (allele) WBPaper00003985
- let-69: (allele) WB:WBVar00241860
- let-7 (ncRNA): (allele) WBPaper00000241
- let-72: (allele) WB:WBVar00241687
- let-768: (allele) WB:WBVar00242382
- let-78: (allele) WB:WBVar00241704
- let-84: (allele) WB:WBVar00241709
- let-852: (allele) WB:WBVar00051397
- let-91: (allele) WBPaper00001522
- let-96: (allele) WBPaper00001522
- let-974: (allele) WB:WBVar00241768
- let-98: (allele) WBPaper00001040
- lin-3 (EGF-like domain-containing protein;Protein lin-3): (allele) WBPaper00001040
- lin-40 (DIOX_N domain-containing protein;ELM2 domain-containing protein): (allele) WBPaper00004174
- mek-2 (Dual specificity mitogen-activated protein kinase kinase mek-2): (allele) WBPaper00003985
- mel-46 (ATP-dependent RNA helicase;Helicase C-terminal domain-containing protein): (allele) WB:WBVar00250705
- mir-4932 (ncRNA): (allele) WBPaper00049807
- mix-1 (Mitotic chromosome and X-chromosome-associated protein mix-1): (allele) WB:WBVar00089009
- mlt-3 (SAM domain-containing protein): (RNAi) WBPaper00025054
- mlt-9 (MAM domain-containing protein): (RNAi) WBPaper00025054
- mua-6 (Intermediate filament protein ifa-2): (RNAi) WBPaper00025054
- nars-1 (Asparagine--tRNA ligase, cytoplasmic): (allele) WB:WBVar01231426
- nekl-2 (Serine/threonine-protein kinase nekl-2): (RNAi) WBPaper00025054
- nekl-3 (Serine/threonine-protein kinase nekl-3): (RNAi) WBPaper00025054
- nhr-8 (Nuclear hormone receptor family member nhr-8): (RNAi) WBPaper00025054
- noca-1 (Non-centrosomal microtubule array protein 1): (allele) WBPaper00048540
- pat-10 (EF-hand domain-containing protein): (allele) WBPaper00003985
- pqn-27 (MIF4G domain-containing protein;Prion-like-(Q/N-rich)-domain-bearing protein): (RNAi) WBPaper00025054
- pro-2 (Nucleolar complex protein 2 homolog): (RNAi) WBPaper00025054
- ptr-4 (SSD domain-containing protein): (RNAi) WBPaper00025054
- ptrn-1 (Patronin (microtubule-binding protein) homolog): (allele) WBPaper00048540
- qua-1 (Protein qua-1): (RNAi) WBPaper00025054
- sma-4 (Dwarfin sma-4;MH2 domain-containing protein): (allele) WBPaper00055618
- smg-6 (PIN domain-containing protein;PINc domain-containing protein): (allele) WB:WBVar01473884
- smn-1 (Tudor domain-containing protein): (allele) WBPaper00049807
- sor-1 (Sop-2-related protein 1): (RNAi) WBPaper00025054
- ssl-1 (Helicase ssl-1): (allele) WB:WBVar00250286
- T06A10.108: (allele) WB:WBVar00250705
- T26A8.4 (C3H1-type domain-containing protein): (RNAi) WBPaper00025054
- teg-4 (Splicing factor 3B subunit 3): (allele) WB:WBVar01429487
- unc-15 (Paramyosin): (RNAi) WBPaper00025054
- unc-60 (Actin-depolymerizing factor 2): (allele) WBPaper00005824
- unc-73 (CRAL-TRIO domain-containing protein;DH domain-containing protein;Rho guanine nucleotide exchange factor 26;Triple functional domain protein): (allele) WB:WBVar00146706
- vha-5 (V-type proton ATPase 116 kDa subunit a 2): (RNAi) WBPaper00025054
- vps-36 (Vacuolar protein-sorting-associated protein 36): (allele) WB:WBVar00250475
- wdr-46 (WD repeat-containing protein 46): (RNAi) WBPaper00025054
- xrn-1 (5'-3' exoribonuclease 1): (RNAi) WBPaper00025054
- ZK795.3 (Brix domain-containing protein ZK795.3): (RNAi) WBPaper00025054

Further genes annotated to more specific terms (6):
abu-1, pop-1, pqn-2, pros-1, sel-1, W10C8.17
